Organism: Candida albicans SC5314
Source: Gene Ontology annotations
Aspect: molecular function
Evidence codes: IBA biological aspect of ancestor; IEA electronic annotation

Genes annotated directly (5):
- CAALFM_C108680CA (frequenin): enables, IEA; IBA
- CAALFM_C207010WA (uncharacterized protein): enables, IEA; IBA
- CAALFM_C404090CA (calnexin): enables, IEA; IBA
- CAALFM_C501980CA (uncharacterized protein): enables, IBA
- TMA19 (Tma19p): enables, IBA

Genes annotated directly: enables, IEA (9):
PAN1 CAALFM_C203910CA CAALFM_CR04020CA AXL2 MNS1 MLC1 END3 INP52 NTH1

GO term: calcium ion binding
Binding to a calcium ion (Ca2+).
Identifier: GO:0005509
Parent terms: is a metal ion binding
